SIX2 (SIX homeobox 2)
Homo sapiens, ChEA3 tissue library, hematopoietic

Content: genes co-expressed with the factor in samples of this tissue

Co-expressed genes (300):
IRX2-DT, HTRA1, TRNP1, DCN, HOXC10, FN1, CA12, ITGB5, MRGPRF, FSTL1, CLMP, DKK3, GPC1, PDLIM4, IGFBP6, NNMT, LAMC1, TPM2, GNG12, CCN1, PRRX2, EFEMP2, HRCT1, COPZ2, PPIC,
VASN, FKBP10, CAV1, SLC1A1, STC2, CAVIN3, MEDAG, ERRFI1, MXRA8, MMP2, CHPF, COL6A1, LTBP2, SNX7, FOXD1, SPARC, RCN3, PCDH18, COL16A1, MMP14, WLS, PCOLCE, PDGFRB, LURAP1L, WNT5B,
FNDC4, IGFBP7, SERPINE1, EFEMP1, COL1A2, KCNMA1, FIBIN, KRTAP1-5, LOXL1, ABLIM3, LPAR1, LUM, SERPINE2, LOX, SH3PXD2B, ANTXR1, PPP1R3C, MYL9, ADIRF, VEGFC, NIBAN2, TGFBI, FBN1, AMOTL2, TWIST2,
RPS6KA2, THBS2, COL1A1, C11orf87, ISLR, ADAMTS5, TNFRSF12A, HSPB2-C11orf52, CEP170B, PRSS23, COL7A1, THY1, DDR2, FGF14, NQO1, IGFBP3, TBX18, PERP, MRC2, ANXA2, GAS6, ARMCX2, NT5E, EXT1, SPOCK1,
MFGE8, HOXD8, ATOH8, CRYAB, FLG, CD151, NTM, CDH11, SEMA3F, OLFML3, CALD1, PAPPA, B3GNT9, GLIS2, SRPX, WNT5A, ADAMTS15, LAMB1, CDC42EP5, ITGA11, SULF1, EVA1A, SERPINH1, KRT34, AC226119.4,
SIX1, PTX3, PYGB, FZD8, FOXC2, COL5A2, DPYSL3, ITGA3, PAPPA2, ZCCHC24, TMEM171, CD248, CNOT12, FHOD3, SEPTIN10, OSMR, SHC1, ITGB1, SNAI2, PC, FAP, CAVIN1, MYO1B, GLIS1, RGMB,
TIMP2, COL6A2, EPAS1, PARVA, ADAM12, CTHRC1, ADAMTS1, CBARP, TMEM59L, POPDC3, MT2A, TIMP1, PCBP4, C1R, KRTAP1-1, SBSN, CCDC80, ATP5F1AP2, COL6A3, PHLDA2, FJX1, KCNK15, DIP2C, TBX15, ITGBL1,
LRP1, IFNWP19, ARSJ, TMEM47, PLOD1, GRIN3B, PAMR1, SPSB1, CASKIN1, FGF7, CLIC4, SGCD, KIRREL1, PEA15, BDKRB2, PCDHB7, PRRX1, KDELR2, P3H3, TPBG, ADRA1B, EPB41L1, CEMIP, CCN2, CRLF1,
TREH, SCARA3, GPX8, PLXNA1, ZBTB45P2, CYB5R3, BOK, HAS1, ADAMTS12, BDNF, SCARF2, CTC-260F20.3, KITLG, NFE2L1, TMEM54, PCDHGA2, HOXC9, SYDE1, NBL1, RP11-468E2.2, IER5L, KRT6C, COL5A1, POSTN, TRAM2,
CTD-2207O23.10, LIMS2, BNC1, SNPH, TSPAN4, IRS1, IGFBP4, ANGPTL4, RAB23, CHSY3, SNCB, DCBLD2, HSPB8, CGB3, RP11-100G15.7, QSOX1, FST, IL22RA1, PFN2, MYOF, PLPP3, TNS2, PERM1, MFAP5, MET,
GPR39, FZD2, LAMA4, NCS1, GALNT5, BGN, MXRA7, LOXL2, CTB-60B18.10, PCDHGA4, PCDHGA12, ATOH1, TERT, GAST, HSD3BP5, AC004945.1, PCGF2, NTN4, TEAD1, CDH20, HPCA, RTL8C, LA16C-60H5.7, SPRR1B, RNASEK-C17orf49,
DDTL, CCN4, BARHL1, IL1R1, TUBB3, RND3, KLHL38, TMEM158, GCNT1P4, CD276, COL3A1, SDC4, ANGPTL2, DNER, NKX1-1, VEGFA, SPRR4, ALDH1L2, AC002069.6, RAB5CP2, YR211F11.2, EHD2, GAS2L1P1, OR4X1, ASS1P7
